X-Linked immunodeficiency 74
Rattus norvegicus, Alliance of Genome Resources disease annotations

A T cell deficiency characterized by severe respiratory insufficiency in response to infection with the COVID19 coronavirus and impaired signaling through the TLR7 pathway that has material basis in hemizygous mutation in the TLR7 gene on chromosome Xp22.2.

Identifier: DOID:0112063
Synonyms: COVID19-related immunodeficiency-74, X-linked; IMD74; Immunodeficiency 74; Immunodeficiency 74, COVID19-related; respiratory insufficiency due to SARS-CoV-2 viral infection; TLR7 deficiency
Parent terms: is a X-linked recessive disease; is a COVID-19; is a T cell deficiency
Evidence codes: IEA electronic annotation

Associated genes (1):
- Tlr7 (toll-like receptor 7): implicated via orthology, IEA based on TLR7 (Hsa)
